# seed, seed

Organism: Oryza sativa
Source: Plant Cell Marker DataBase
Tissue: seed

Markers, bulk rna-seq evidence (194):
LOC9266387, LOC_Os04g12380, LOC9270123, LOC107275825, LOC_Os11g08280, LOC_Os10g19912, Os05g0521000, LOC_Os06g06270, LOC4325365, LOC4345758, LOC4333088, Os02g0447050, LOC_Os04g22235, LOC136357350, LOC_Os04g28690, LOC_Os12g08420, LOC4335155, Os11g0644900, LOC_Os06g30620, Os11g0707050, LOC_Os07g01680, LOC_Os10g19894, Os01g0292300, LOC_Os09g11790, LOC4327128,
LOC4329390, LOC_Os07g27890, Os08g0142400, LOC4341888, LOC4344643, LOC_Os11g47229, LOC_Os11g11620, Os08g0339750, Os10g0340450, LOC4336801, LOC4323973, Os10g0468800, LOC_Os11g01310, Os05g0417700, LOC107275774, Os01g0592100, LOC107275902, LOC_Os02g07628, LOC4338359, LOC4328143, LOC107277648, LOC4333086, LOC_Os05g48560, OsEnS-108, LOC4350740,
LOC107278631, DEFL4, LOC_Os05g45140, LOC107275813, LOC4336040, LOC107278329, LOC4334004, LOC4339918, LOC4341694, LOC4343026, Os03g0282232, LOC_Os06g24990, LOC4352185, LOC_Os11g40850, LOC_Os11g11320, LOC_Os08g16630, LOC_Os05g24840, Os01g0864632, Os11g0686700, LOC_Os02g04880, OsEnS-56, LOC_Os10g37610, LOC_Os11g34960, Os05g0394401, LOC_Os12g29540,
LOC112936560, LOC4330212, LOC_Os10g19902, LOC_Os11g08260, Os04g0367201, Os07g0561101, LOC4346073, LOC4340181, LOC4324337, Os04g0500100, LOC4350984, LOC4337864, LOC4335721, Os06g0674600, Os02g0517150, Os11g0255200, LOC4350286, LOC_Os12g32700, LOC9266166, LOC_Os04g13260, Os02g0172000, LOC4350100, LOC_Os05g26130, LOC9270886, Os11g0222680,
LOC_Os06g07740, LOC_Os11g47269, Os05g0110200, LOC4351032, Os08g0142100, LOC_Os11g30180, LOC_Os01g21790, LOC9269340, PsaN, LOC9272484, LOC107277315, LOC9271694, LOC_Os12g43330, LOC_Os11g01360, LOC4325423, Os06g0484450, LOC107275869, LOC_Os08g29750, Os07g0272500, LOC_Os05g33090, Os11g0463100, Os09g0244600, Os09g0516400, LOC_Os05g09708, Os12g0223700,
LOC4330586, Os04g0354400, LOC4340772, Os12g0473900, Os11g0185100, LOC9270412, LOC107278523, LOC_Os04g48550, Os12g0474951, LOC9266123, Os11g0134600, LOC107276630, LOC9272683, LOC_Os10g22630, LOC4351733, LOC_Os02g05130, OsEnS-25, LOC_Os05g08590, LOC4333352, LOC_Os07g24160, LOC4348233, LOC_Os03g45528, LOC_Os02g28590, LOC_Os02g13540, LOC_Os09g02670,
Os02g0677100, LOC_Os01g58660, LOC4340890, Os01g0800000, LOC_Os12g12220, LOC9270335, LOC_Os06g49620, LOC4352565, LOC_Os09g03800, Os11g0184400, Os11g0453550, LOC9266285, LOC4328923, LOC4323972, LOC_Os12g13960, LOC107275993, LOC107275959, LOC_Os05g15790, LOC_Os11g32770, LOC4344838, LOC4349136, LOC_Os04g56280, Os06g0636000, LOC_Os03g32460, LOC4339174,
LOC_Os11g45360, OsCslH3, LOC_Os06g13380, LOC4335136, LOC_Os09g22340, LOC124849265, LOC136355608, LOC4330135, LOC_Os11g28710, Os11g0133400, Os01g0349200, LOC_Os06g47980, LOC107277139, LOC9268305, LOC107275634, LOC_Os11g45420, LOC107276028, LOC4325724, LOC4325776

Markers, experimental evidence (8):
- LOC_Os01g60770: PMID 11030545
- LOC_Os10g25130: PMID 26475189
- LOC4341107 (protein MOTHER of FT and TFL1 homolog 1-like): PMID 30124949
- LOC_Os02g15350: PMID 19473328
- LOC_Os07g44430: PMID 21458419
- LOC4328856 (E3 ubiquitin-protein ligase GW2): PMID 30367286
- LOC4344784 (nuclear transcription factor Y subunit B-11-like): PMID 31270366
- LOC_Os07g08420: PMID 19473328

Plant Ontology: PO:0009010
